Phenotype: duct epithelial cell
Species: Danio rerio
Database: ZFIN single-gene phenotypes, by affected structure or process
Description: Epithelial cell part of duct.
Identifier: ZFA:0009372
Parent terms: is a epithelial cell; part of duct
Child terms with annotated genes: intrahepatic bile duct epithelial cell (4); pancreatic ductal cell (2); cholangiocyte (5)
Aspect: zebrafish anatomy

Genes whose perturbation gives this phenotype (2):
- sav1 (salvador family WW domain containing protein 1): (morphology) sav1<mw95/mw95> ZDB-PUB-200524-5
- stk3 (serine/threonine kinase 3 (STE20 homolog, yeast)): (morphology) stk3<mw96/mw96> ZDB-PUB-200524-5

Further genes annotated to more specific terms (11):
- abcc12 (ATP binding cassette subfamily C member 12)
- dact2 (dishevelled binding antagonist of beta catenin 2)
- id2a (inhibitor of DNA binding 2a)
- man1a2 (mannosidase, alpha, class 1A, member 2)
- met (MET proto-oncogene, receptor tyrosine kinase)
- mpi (mannose phosphate isomerase)
- nckap1l (NCK associated protein 1 like)
- pkd1l1 (polycystin 1 like 1, transient receptor potential channel interacting)
- sox9b (SRY-box transcription factor 9b)
- tomm22 (translocase of outer mitochondrial membrane 22 homolog (yeast))
- vps51 (VPS51 subunit of GARP complex)
